Organism: Homo sapiens
Source: Human Phenotype Ontology gene annotations

Genes with this phenotype in their diseases (4):
- MAPT (microtubule associated protein tau): Progressive supranuclear palsy-progressive non-fluent aphasia syndrome (ORPHA:240112, occasional); Progressive supranuclear palsy-corticobasal syndrome (ORPHA:240103, frequent); Classic progressive supranuclear palsy syndrome (ORPHA:240071, frequent)
- TAF1 (TATA-box binding protein associated factor 1): X-linked dystonia-parkinsonism (ORPHA:53351, frequent)
- PRNP (prion protein (Kanno blood group)): Inherited Creutzfeldt-Jakob disease (ORPHA:282166, frequent)
- MICU1 (mitochondrial calcium uptake 1): Proximal myopathy with extrapyramidal signs (ORPHA:401768, frequent)

Phenotype: Progressive extrapyramidal muscular rigidity
A progressive degree of muscular rigidity (continuous contraction of muscles with constant resistance to passive movement).
Identifier: HP:0007158
Synonyms: Progressive extrapyramidal rigidity
Parent terms: is a Extrapyramidal muscular rigidity
